Set: GOBP_OVARIAN_FOLLICLE_DEVELOPMENT
Species: Homo sapiens
Database: MSigDB 2026.2.Hs, GO biological process
Description: ovarian follicle development
Exact source: GO:0001541

Members (39):
AKAP8, AMH, AMHR2, ANG, BMPR1B, CEBPB, CGA, CTNNA1, CYP19A1, EIF2B2, EIF2B4, EIF2B5, EREG, FOXL2, FSHB, FSHR, GNAS, HYAL3, INHA, INHBA, INHBB, KIT, KITLG, LHB, LHCGR,
LSM14B, MMP14, MMP19, MMP2, NPPC, NPR2, NR5A2, RAC1, SMAD4, SOD1, TNFAIP6, VEGFA, ZNF830, ZP3
